Regulator: FOXA2 (forkhead box A2)
Species: Homo sapiens
Database: RegNetwork

Targets (896):
HSD17B6, FAM13A, GUSBP3, SERPINA11, HS3ST5, CD7, ARHGEF28, CHRDL2, RIF1, SYNJ2, TMBIM6, H2BC4, AURKB, KRT39, AXIN2, MIR4540, NOTCH3, FDFT1, LRRC61, GTF3C2, APOL1, NXPH2, RRBP1, UBAP2L, FBXL18,
ZNF280D, LTA4H, SOX12, CCDC159, ZNF513, MAGEB1, MCM4, SNTB1, NGEF, ASPA, HOXB9, BANP, HPS4, KRT6C, FIGN, FAM50B, IPO5, TRH, MAGEA6, AMMECR1L, TGIF1, WEE1, KCNMB3, PTPN4, COQ8B,
EIF3B, ZNF615, PRKAR2B, IRF2BPL, LINC00957, NEK10, SNAPIN, SMIM19, MYB, PNPLA7, OSBPL6, APOL4, SPACA5B, SERPIND1, ZBTB40, CDC42BPA, FRAT1, SNRNP200, SLC39A10, OBSL1, C11orf24, GRB2, PLEKHM3, TJP2, PSMD1,
MPDU1, MEG3, H2BC18, CASP10, SLC7A2, GDI2, SERPINA6, DDAH2, MIR3189, FUT8, VEZF1, LUZP2, DPP6, ITGAE, SCG3, IGFBP1, SCRN3, IGFBPL1, H2AC1, NOL4L, PHLDB2, TRIM44, SPATA2, MRPS23, SMYD3,
C2, MAGEA2, HPCAL1, ST6GALNAC1, H2AC4, RDH11, MDM2, NSF, MBNL3, KIZ, CHD1L, SMPD1, PPP2R5C, SELENBP1, SAXO2, RAB3D, NUP133, MIR4295, SPART-AS1, MSMB, RGPD2, PCMTD1, G2E3, NSMAF, SNORD12,
RALGAPA1, CLIP1, PA2G4P4, AGR2, MANEA, ZNF321P, MTERF4, ADGRG6, PTP4A3, FST, NARS2, BRCA1, SLC50A1, SYN3, UBASH3A, EN2, PRKCB, PRM2, RIPOR3, CLASP1, BMI1, MINDY1, CCL16, DEUP1, PGC,
TMEM175, FCHO2, S100P, KLHL5, OSBPL10, TRIB1, FGB, IRS1, TTC39B, GOLM1, ZNF805, DNAJC25, CSAG1, LOC100287042, ZFAND2A, STAT5B, SLCO1B3, SKP1, VAT1L, ARSB, TLE3, PRR15L, TRIM34, CLDN14, TAF10,
VTN, ELOF1, RHD, MIR1178, MAD2L2, GAGE4, HCG11, SAP130, CFTR, H2BC5, TMEM209, NR2F1-AS1, KRTAP3-1, CCDC6, ITIH2, SPACA5, ALDH1A2, GLI4, H1-4, SERPINC1, MSH5, AHCY, PPIP5K2, NEBL-AS1, MAPK10,
NDC1, BIRC6, HNRNPR, ARID5B, HEPH, KRT6A, ECT2, CLIC1, MTF2, MAGI3, PIM1, ZMYND8, DSP, BCL6, SCARNA13, RHOXF2, SP5, AADACP1, BFSP1, GAGE2B, PRRC1, RBP4, CIAO1, DYNC1H1, TAX1BP1,
SLC4A1, TSPYL4, RTN4IP1, ZSWIM4, H2BC21, EFL1, DHRS4L2, ZFX-AS1, C4BPB, DNAJC6, UBE2E1, SCIMP, SORBS2, DSCR8, C9orf43, RPL9, FBXO16, PTK2B, BCL2L1, NOP53, TCF7L2, ADNP2, NFE2L2, PCBP1, FZD2,
RNF220, APOH, SMAD9, LIN52, SNORD125, KLRC2, ZNRF1, G3BP2, WRN, NEDD4L, H4C8, ZBTB35, CD109, C22orf23, CDKN1A, GAGE2D, GAGE12F, PACSIN3, EVA1A, LOC344967, AKAP19, DNMT3B, CFB, SRSF4, RPL13A,
SORBS3, B3GALT1, ZNF12, HOXD1, DCAF8, SNORA71E, H2BC8, PRR3, ETV4, CXADR, MIR548H2, ELK3, CALD1, COL18A1, HISLA, ITPRID2, TGFBR2, ZNF703, REL-DT, SLC40A1, SH3YL1, DHCR24, A2M, TTC3, DUSP22,
DRAIC, DSCR4, APOA1, AJUBA, ATF6, GAGE1, FGL1, KAT6B, GGH, GFER, PGM2, UBALD2, NKX2-1, PLEKHH2, TBC1D8, CTCFL, SRRM1, HEMGN, ZNF460, ZDHHC8, ASH2L, GPD1L, TLR8-AS1, TFF1, EPC1,
RMDN2, CYP17A1, YES1, COMMD3, AP4M1, TMEM212, TP53INP2, IRF2BP2, ATAD2, PDX1, HNRNPF, LRP10, SEPTIN9, SNORD35B, RMI2, TTR, MIR646HG, USP4, CHPF2, HBA2, PTPRH, STX7, TC2N, LINC00261, RSRC1,
APOL2, EIF2AK1, FABP1, MYADM, CPSF4L, KANSL1-AS1, PRAME, BPIFB2, PXMP4, MAML3, RAB8B, SEBOX, HBZ, AFP, SPN, SMA4, CP, PDCD2L, CNPPD1, VPS54, DEFB126, REP15, TMEM126B, ATP6AP2, HBA1,
KLF9, SRPK2, RHBDD3, OTX2, TPM1, HACL1, RIBC2, SERPINF2, CCNJL, FGFR2, LINC01792, AFMID, FRAT2, LINC01126, PCSK5, LOC284788, YAE1, DLK1, HCFC1, MIDEAS, ANG, LOC286359, APOA2, CPED1, MIR4659B,
RIN2, HYAL3, SEC16A, H2BC9, UTP14C, TMED6, ALDH6A1, ABCF2, TNRC18, PYM1, RBM39, PPP4R3B, MAGEA9B, MANSC1, HOXA5, ROCK2, FGA, PURPL, BAHCC1, SULT1B1, ZNF808, RTL8C, MUC20, H3C2, CLTC,
SIRT4, EPHX1, UAP1, DCBLD1, CDS2, RASSF10, KRT75, NR1H3, DHRS3, USP44, SPTBN1, GDF15, HDAC1, DIPK2A, ARL4A, STOM, APOA5, INHA, DTD2, MIP, NCKAP1, USP9X, CBLL1, GUSBP2, IGSF23,
NR5A2, SGK3, MTMR12, MTUS1, KDM5B, VCX3B, MIR4729, CYP7A1, CHTOP, SYBU, CKAP5, TBX4, TP53BP2, RNASE8, PRM3, CKB, UNC13A, SNORD126, UGT2B7, FOXP2, ZNF587, FBXO31, GSTO1, PCNAP1, ARIH1,
CYP4F3, NT5C3A, FNDC4, CDK12, FCHSD2, CPAP, FOXA1, ICAM2, LPIN1, ZPR1, UHRF2, ID2, ACSM3, SLC17A2, NCDN, EPB41L2, LOC100129917, ABHD4, RASA4, DGKA, GAGE2C, INKA2-AS1, RECQL5, CYP2B7P, MAGEA12,
KCNH2, HNMT, PPM1G, TBX3, MAGEB2, NOTUM, CLDN10-AS1, H3C6, TGFA, SUDS3, NCOA4, TMEM89, SPATA22, SLC9A8, XRN1, ZBTB2, FOXC1, NUDT9, FOXP1, SMLR1, ANAPC1, MCHR1, RFK, RND1, GRHL3,
STAT5A, UGT2B4, H3C7, SEMA4G, PHF14, ONECUT1, NMRAL2P, CITED2, SCARA3, CBFA2T2, AGPS, POLR2B, VWDE, GLB1L, BDH1, CTNNBIP1, ITGB1BP1, CD164, LRPPRC, LUZP4, HNF1A, TEX15, DLEU2, DENND5B, PLPP6,
RRM2, CELA3A, GSTP1, SRARP, ROCK1P1, SAMSN1, FLJ42393, CRAMP1, NBR1, RHOH, AKAP1, FOXJ3, H4C14, MAGEA2B, KHDC4, ZNF24, SPART, CCNP, TM4SF1, SEPHS2, NUP153, C19orf44, GRAMD1A, COX4I1, MEIOB,
CD302, NUDT3, AMDHD1, LOC100129175, POLR3E, SOX14, NAA80, SERPINA1, EAPP, EGLN1, SOCS2, SLC6A11, GCG, NMU, ADAMTS16, FZD3, H1-6, CNST, CCDC24, TOMM40L, VAMP5, SELENOP, SACK1C, CPNE6, GPT2,
MTRNR2L4, LEPR, WNT2B, PLD1, GMPS, FCHO1, DCAF11, KCTD20, LRRC3-DT, GTSF1, ASAH2, PHLPP1, ISL2, DNAJC25-GNG10, DAAM1, LMCD1, ADD2, PRRT1, SMIM15, PAX6, ERBB2, NUDT18, LINC00240, PDIK1L, MYL4,
PSMD7, HMGN4, IL1RN, PBX1, AEBP2, FUNDC2P2, ACSF2, PLXNB1, TMEM63A, EFNA1, OLA1, HPX, NINJ1, LIMS1, CTAG2, MAGEA9, TXNL1, CFAP161, EGFR-AS1, CTSH, PIWIL2, GCFC2, LGR5, GTPBP2, RASGRF2,
INSIG2, TMEM140, PRDX6, DCUN1D1, MIR4756, H4C5, CYP3A43, SARM1, HNRNPA3, ACSL5, VPS50, SLC39A5, MSH2, RXFP4, TMC7, RHOBTB3, ZNF217, PAH, CHIC2, ATE1, CDH1, CPT1A, ERBB3, VNN3P, SPIRE2,
STAR, GREB1, H2BC7, TSPAN15, CDH23, TLE1, H1-1, SLC48A1, APOM, PTPRS, UGT2B10, AIG1, GATA1, TKTL1, SDC4, NR1D1, ACP2, H2AC11, EZH2, PCNP, SMAP2, KRT1, SLC13A3, TMEM123, NSFP1,
C1QTNF9, H1-3, CAT, RNASE4, PDZK1, TMEM278, LRMDA, PAGE1, NCOA1, PKDCC, VPS13A-AS1, TPO, GTF2H2, LOC100507547, MYEOV, EYA2, CPD, EIF4EBP2, TSPAN4, ARSF, FGG, SLC7A5P2, LINC00597, ATP2B1, RPS11,
PICALM, VCX, MAGEA3, SNORA60, SUN5, CCN2, SPINK1, EXO1, EI24, SLC35C1, SLC17A9, MIR4256, AHSG, SPRED2, CDC42EP4, INSIG1, LATS1, PHF8, KIF20B, H2AC6, VPS13A, DNAJB3P, LINC01101, MAN1A1, NFE2,
BUB1, ICAM5, CCL20, E2F1, PNLIPRP1, PKLR, GAS1RR, UBAC1, H3C1, GFM2, AMBP, CD68, STRN3, MGMT, N4BP2, C8B, PROC, DHRS2, CBY3, HIGD1A, CFLAR, MT2A, YIPF4, SMAD7, CARD16,
PSME1, BCAS1, ENTPD1-AS1, IL2RG, RCSD1, LOC100130880, COMMD3-BMI1, H2BC6, CMBL, RNF213, MARCHF6, FEM1B, MIR3148, HELZ, ELL2, ZWILCH, MMP7, EOLA2, SHOX2, NOSTRIN, CNOT1, ORC3, HTATSF1, CARS1, NR2F2,
POU6F1, C2CD2, MYOM3, TTC21B, TNFAIP1, GRB7, DUSP6, CHST10, CBX2, MIR148A, UGT2B11, LINC00242, SERPINE1, RND2, ODAM, NAGLU, LGALS8, H2BC10, MORN2, MICA, SMOC1, CLASP2, SMTN, ACP1, MANBA,
GOLPH3L, PCAT6, FILIP1L, F2, SPATS2L, FAM99B, NPW, ACOT6, FOXA2, ZNF182, BSCL2, NFE2L1, LOC100130691, H4C3, MAP1LC3B, SMARCA1, FSIP1, COG1, PRM1, TF, ID1, PIK3CG, MTVR2, ICAM4, CELA3B,
ABCA1, H4C4, GSN, MCM7, NINL, SDE2, NR0B2, TSPAN8, RO60, KRT5, EDEM3, ALOX12P2, SMAD3, FYB2, GSC, GUSBP15, ARHGAP24, EML2-AS1, ZNF175, PCK1, ADAMTS3, DNAH14, HNF4A, AP4S1, RHOXF2B,
SNRPE, LINC01124, EGLN3, IL1R1, SLC45A4, ZFP36L2, XPO7, SLC43A3, MCM5, FKBP9, APOC3, APOB, MBL2, ACE, TXNDC11, USP20, CHN2, PHAF1, ATRX, GBP3, EFCAB11
